microRNA set: ZIC5
Species: Homo sapiens
Database: miEAA, miRTarBase mature

microRNAs (82):
- hsa-miR-1256
- hsa-miR-125a-3p
- hsa-miR-1277-5p
- hsa-miR-128-3p
- hsa-miR-130a-3p
- hsa-miR-130b-3p
- hsa-miR-130b-5p
- hsa-miR-148a-3p
- hsa-miR-148b-3p
- hsa-miR-152-3p
- hsa-miR-186-5p
- hsa-miR-190a-3p
- hsa-miR-192-5p
- hsa-miR-19a-3p
- hsa-miR-19b-3p
- hsa-miR-215-5p
- hsa-miR-216b-5p
- hsa-miR-23b-3p
- hsa-miR-25-3p
- hsa-miR-301a-3p
- hsa-miR-301b-3p
- hsa-miR-3121-3p
- hsa-miR-3133
- hsa-miR-3137
- hsa-miR-3156-5p
- hsa-miR-3163
- hsa-miR-3185
- hsa-miR-3190-3p
- hsa-miR-32-5p
- hsa-miR-324-5p
- hsa-miR-340-5p
- hsa-miR-363-3p
- hsa-miR-3662
- hsa-miR-3666
- hsa-miR-367-3p
- hsa-miR-383-5p
- hsa-miR-3924
- hsa-miR-3934-3p
- hsa-miR-3934-5p
- hsa-miR-3941
- hsa-miR-4269
- hsa-miR-4295
- hsa-miR-4477a
- hsa-miR-4514
- hsa-miR-4520-2-3p
- hsa-miR-4520-3p
- hsa-miR-4529-3p
- hsa-miR-454-3p
- hsa-miR-4671-3p
- hsa-miR-4672
- hsa-miR-4692
- hsa-miR-4724-5p
- hsa-miR-4731-3p
- hsa-miR-4742-5p
- hsa-miR-4753-3p
- hsa-miR-4801
- hsa-miR-486-5p
- hsa-miR-496
- hsa-miR-500a-5p
- hsa-miR-5011-5p
- hsa-miR-5093
- hsa-miR-520d-5p
- hsa-miR-524-5p
- hsa-miR-545-5p
- hsa-miR-548c-3p
- hsa-miR-556-3p
- hsa-miR-5692a
- hsa-miR-5692b
- hsa-miR-5692c
- hsa-miR-5700
- hsa-miR-586
- hsa-miR-6077
- hsa-miR-649
- hsa-miR-6504-3p
- hsa-miR-6507-5p
- hsa-miR-6715b-5p
- hsa-miR-7-5p
- hsa-miR-764
- hsa-miR-7850-5p
- hsa-miR-92a-3p
- hsa-miR-92b-3p
- hsa-miR-93-5p
